GO term: protein tyrosine kinase activator activity
Species: Xenopus laevis
Database: Gene Ontology annotations
Description: Increases the activity of a protein tyrosine kinase, an enzyme which phosphorylates a tyrosyl phenolic group on a protein.
Identifier: GO:0030296
Parent terms: is a protein kinase activator activity
Child terms with annotated genes: receptor signaling protein tyrosine kinase activator activity (3)
Aspect: molecular function
Evidence codes: IEA electronic annotation

Genes annotated directly (1):
- grm5.S (glutamate receptor, metabotropic 5 S homeolog): enables, IEA

Further genes annotated to more specific terms (3):
alkal1.L, alkal2.L, alkal2.S
